response to virus
Homo sapiens, miEAA, miRPathDB GO Biological process mature

microRNAs (17):
- hsa-miR-145-5p
- hsa-miR-429
- hsa-miR-4254
- hsa-miR-146a-5p
- hsa-miR-17-5p
- hsa-miR-34a-5p
- hsa-miR-223-3p
- hsa-miR-448
- hsa-miR-221-3p
- hsa-miR-200c-3p
- hsa-miR-29b-3p
- hsa-miR-138-5p
- hsa-miR-200b-3p
- hsa-miR-26a-5p
- hsa-let-7a-5p
- hsa-miR-1-3p
- hsa-miR-451a
